Organism: Nakaseomyces glabratus CBS 138
Source: Candida Genome Database phenotype annotations

Genes whose perturbation gives this phenotype (1):
- RAD6 (E2 ubiquitin-conjugating protein RAD6): null, haploid, classical genetics, enhanced survival in RAW264.7 macrophages by suppressing ROS production PMID:40850399

Phenotype: resistance to phagocytosis: increased
The ability of a pathogen to evade or escape phagocytosis by host cells such as macrophages.
